# Situs Inversus

Organism: Homo sapiens
Source: Harmonizome dataset DisGeNET Gene-Disease Associations
Set type: disease
Association: gene-disease associations curated from genetic association studies
Measurement: genetic association by data aggregation from genome-wide association and other genetic association studies

OMIM mapping confirmed by DO. [LS]. (Human Disease Ontology, DOID_758)

Genes (130):
- ARTN (artemin)
- NPHP3 (nephrocystin 3)
- PDLIM7 (PDZ and LIM domain 7)
- PMP22 (peripheral myelin protein 22)
- NR0B1 (nuclear receptor subfamily 0 group B member 1)
- IL17A (interleukin 17A)
- CALHM6 (calcium homeostasis modulator family member 6)
- NSD2 (nuclear receptor binding SET domain protein 2)
- KLRC2 (killer cell lectin like receptor C2)
- IL10 (interleukin 10)
- CCL4L2 (C-C motif chemokine ligand 4 like 2)
- MNS1 (meiosis specific nuclear structural 1)
- IL21R (interleukin 21 receptor)
- IFNAR2 (interferon alpha and beta receptor subunit 2)
- F3 (coagulation factor III, tissue factor)
- CD24 (CD24 molecule)
- CXCR5 (C-X-C motif chemokine receptor 5)
- HLA-B (major histocompatibility complex, class I, B)
- CD274 (CD274 molecule)
- DPP4 (dipeptidyl peptidase 4)
- DNM1L (dynamin 1L)
- ZIC3 (Zic family zinc finger 3)
- MPL (MPL proto-oncogene, thrombopoietin receptor)
- TNF (tumor necrosis factor)
- ENKUR (enkurin, TRPC channel interacting protein)
- GDF1 (growth differentiation factor 1)
- OPRM1 (opioid receptor mu 1)
- HLA-C (major histocompatibility complex, class I, C)
- GZMB (granzyme B)
- NPR2 (natriuretic peptide receptor 2)
- LTB (lymphotoxin beta)
- ANKS3 (ankyrin repeat and sterile alpha motif domain containing 3)
- CITED2 (Cbp/p300 interacting transactivator with ED-rich tail 2)
- FCGR3B (Fc gamma receptor IIIb)
- MPZ (myelin protein zero)
- CFAP52 (cilia and flagella associated protein 52)
- DNAAF3 (dynein axonemal assembly factor 3)
- ATF4 (activating transcription factor 4)
- CD58 (CD58 molecule)
- TLR4 (toll like receptor 4)
- PTPN11 (protein tyrosine phosphatase non-receptor type 11)
- TNFSF13B (TNF superfamily member 13b)
- BCL2 (BCL2 apoptosis regulator)
- MAVS (mitochondrial antiviral signaling protein)
- CFC1 (cryptic, EGF-CFC family member 1)
- KLRC1 (killer cell lectin like receptor C1)
- DNAI1 (dynein axonemal intermediate chain 1)
- TBX1 (T-box transcription factor 1)
- GCK (glucokinase)
- ACTG2 (actin gamma 2, smooth muscle)
- SDS (serine dehydratase)
- CD247 (CD247 molecule)
- SP1 (Sp1 transcription factor)
- CDON (cell adhesion associated, oncogene regulated)
- ANKS6 (ankyrin repeat and sterile alpha motif domain containing 6)
- CXCR4 (C-X-C motif chemokine receptor 4)
- SIGLEC1 (sialic acid binding Ig like lectin 1)
- INVS (inversin)
- DNAH7 (dynein axonemal heavy chain 7)
- ODAD3 (outer dynein arm docking complex subunit 3)
- DNAH9 (dynein axonemal heavy chain 9)
- SESN1 (sestrin 1)
- ZFP36 (ZFP36 zinc finger CCCH-type)
- ODAD2 (outer dynein arm docking complex subunit 2)
- BCL6 (BCL6 transcription repressor)
- HAVCR2 (hepatitis A virus cellular receptor 2)
- APP (amyloid beta precursor protein)
- SHH (sonic hedgehog signaling molecule)
- IL37 (interleukin 37)
- TRIM5 (tripartite motif containing 5)
- CXCL10 (C-X-C motif chemokine ligand 10)
- CASP1 (caspase 1)
- IFNB1 (interferon beta 1)
- SIRT1 (sirtuin 1)
- CD4 (CD4 molecule)
- DNAAF11 (dynein axonemal assembly factor 11)
- LZTFL1 (leucine zipper transcription factor like 1)
- RSPH9 (radial spoke head component 9)
- MMP21 (matrix metallopeptidase 21)
- PKD1L1 (polycystin 1 like 1, transient receptor potential channel interacting)
- CXCR6 (C-X-C motif chemokine receptor 6)
- ACTB (actin beta)
- CCL5 (C-C motif chemokine ligand 5)
- CD80 (CD80 molecule)
- SPP1 (secreted phosphoprotein 1)
- MADCAM1 (mucosal vascular addressin cell adhesion molecule 1)
- CCL3 (C-C motif chemokine ligand 3)
- SH3BP4 (SH3 domain binding protein 4)
- ACVR2B (activin A receptor type 2B)
- IL1B (interleukin 1 beta)
- WAS (WASP actin nucleation promoting factor)
- IL15 (interleukin 15)
- EIF2AK4 (eukaryotic translation initiation factor 2 alpha kinase 4)
- NELFA (negative elongation factor complex member A)
- IRAK1 (interleukin 1 receptor associated kinase 1)
- NME7 (NME/NM23 family member 7)
- CIMAP3 (ciliary microtubule associated protein 3)
- CH25H (cholesterol 25-hydroxylase)
- ANXA5 (annexin A5)
- IL2 (interleukin 2)
- CDO1 (cysteine dioxygenase type 1)
- ACSS2 (acyl-CoA synthetase short chain family member 2)
- MRC1 (mannose receptor C-type 1)
- FCGR3A (Fc gamma receptor IIIa)
- CCL4 (C-C motif chemokine ligand 4)
- IFNA1 (interferon alpha 1)
- ITIH4 (inter-alpha-trypsin inhibitor heavy chain 4)
- MUC16 (mucin 16, cell surface associated)
- DNAH11 (dynein axonemal heavy chain 11)
- PKD2 (polycystin 2, transient receptor potential cation channel)
- LETM1 (leucine zipper and EF-hand containing transmembrane protein 1)
- CFAP53 (cilia and flagella associated protein 53)
- PRKCSH (PRKCSH beta subunit of glucosidase II)
- HNF4A (hepatocyte nuclear factor 4 alpha)
- IFNA13 (interferon alpha 13)
- CCR5 (C-C motif chemokine receptor 5)
- AGRP (agouti related neuropeptide)
- IL6 (interleukin 6)
- IFITM3 (interferon induced transmembrane protein 3)
- RIPK1 (receptor interacting serine/threonine kinase 1)
- NODAL (nodal growth differentiation factor)
- IVNS1ABP (influenza virus NS1A binding protein)
- CCL4L1 (C-C motif chemokine ligand 4 like 1)
- CD28 (CD28 molecule)
- PPARA (peroxisome proliferator activated receptor alpha)
- IL7 (interleukin 7)
- KMO (kynurenine 3-monooxygenase)
- FOXJ1 (forkhead box J1)
- IL18 (interleukin 18)
- KIR2DL4 (killer cell immunoglobulin like receptor, two Ig domains and long cytoplasmic tail 4)

Link: https://www.disgenet.org/browser/0/1/0/C0037221
